Organism: Arabidopsis thaliana
Source: Gene Ontology annotations
Aspect: biological process
Evidence codes: IDA direct assay

Genes annotated directly (2):
- TPS-CIN (terpene synthase-like sequence-1,8-cineole): acts upstream of or within, IDA PMID:15299125
- TPS10: acts upstream of or within, IDA PMID:10700382

GO term: monoterpenoid biosynthetic process
The chemical reactions and pathways resulting in the formation of monoterpenoid compounds, terpenoids having a C10 skeleton.
Identifier: GO:0016099
Synonyms: monoterpenoid anabolism; monoterpenoid biosynthesis; monoterpenoid formation; monoterpenoid synthesis
Parent terms: is a monoterpenoid metabolic process; is a terpenoid biosynthetic process
